Organism: Mus musculus
Source: Enrichr library Allen Brain Atlas
Set type: genes expressed above or below the brain average in a brain structure
Resource: http://www.brain-map.org/

Up-regulated or higher (301):
Igfbp4, Adra1d, Bcl11a, Rnf186, C17ORF75, Nr4a1, Tanc2, Kcnh7, Speg, Rab11fip4, C20ORF173, Syk, Zyg11a, Chn1, Scnn1a, Meis3, Psd3, ZNF175, Alx4, Shbg, Cdh20, Lims2, Slc60a1, Dip2b, C17ORF59,
Psmd2, Prss50, Fyb2, Arap2, Mia2, Smyd5, Bsdc1, Slc14a2, Adgra1, Rock2, Aqp5, Osbpl3, Mamstr, Fem1b, Cntn3, Aqp2, Cacnb4, Brd9, Doc2a, Ccbe1, Kat14, Trmt9b, Serpini2, Kcnn1, Ephb6,
Hkdc1, Fshr, Ttk, Chrm3, Pycr2, Cdh11, Clcn2, Pim3, Hunk, Trib1, Rfx6, Gale, Shisa5, Pi15, C1ORF64, Zfp365, Sema4d, Scai, Kcnq5, Raver1, Vipr1, Mrps27, Ndst3, Vps13a, Etv5,
Hoxa5, Mllt3, Tbr1, Pygm, Papolb, Gpr161, Strbp, Nat8, C8ORF46, Slc28a1, Antxr1, Gadd45b, Sulf2, Tbc1d24, Mybl1, Tceanc, Il6, Sdk2, Cort, Apln, Crebbp, Adam2, Fam117b, Mst1r, Ambn,
Ss18l2, Neurod6, Gng12, Atp9b, KIAA1107, Rai14, Sla2, Naf1, Tox, Opn1mw, Cd3g, Ccdc158, Pthlh, Igsf9, Trit1, Ier5, Asb7, Nfix, Ppid, Pknox2, Gpr176, Amigo1, Nptx2, Trhde, Dhx35,
Hs6st3, Cdca3, Mmp8, Ergic2, Dsg3, Npnt, Midn, Thbs4, Myo5a, Capn13, Rell1, Dennd5b, Tcf4, Nudt16l1, Pigl, Pcsk1, Tyrp1, Ntm, Kcnb1, Slco2a1, Tshz2, Opn1sw, Myo1e, Zfp260, Pak1,
Gdpd4, Plpp7, Zbtb16, Oplah, Rwdd3, Btn2a2, Hip1r, Slc10a1, C19ORF66, Zfp593, Septin7, TAS2R13, Galnt9, Tbc1d30, Acy3, Snx14, Chrd, Gml, Satb2, Pcdhga6, Ppp1r3f, Or4n5, Krt80, Prpf4, Limch1,
Igsf9b, Ppwd1, Socs3, Serpini1, Rxfp1, Sat1, Abcb6, Klhl2, Psmc2, KIAA1462, Lpcat4, Wipf2, Tle4, Cdc37l1, Prdm11, Klhl31, Bsn, Hivep1, Bach1, Prpf40b, Cars1, Lratd2, Rasip1, Pdlim1, Prap1,
Grm3, Spink1, Cdh1, Cop1, Btf3l4, Tmem200a, Fhip1b, S100a4, Csrnp3, Ang, Rbpms, Or4b1, Septin9, Sel1l3, Itga7, Pde1a, Triap1, Nudt17, Rhobtb2, LOC100129924, Cd34, Wnt10a, Mrps17, Prickle1, Tmem151a,
Lamc2, SI, Spry2, fh, Tjap1, Kcnn4, CYP2C8, Gadd45a, Atad2, Satb1, Insl6, Vti1a, Ctrc, Smap1, Hlf, Rtkn, Trim31, Zfp628, Fosb, Rrm2, ZNF790, Zbtb42, Dusp3, Ctps1, Scg3,
Col5a1, Kcnip3, Mical2, KIAA1217, Arhgap26, Abo, Kbtbd12, St6galnac2, Ccn2, Sstr4, Lefty2, Unc5a, Slc25a42, Prss27, Dkk3, Ccn1, Osbpl1a, C14ORF93, Alas2, Cldn16, Stard7, Nat2, Ldb2, Casq1, Zfpm2,
Gnl2, C17ORF53, FAM205A, Slc8a1, Slc1a2, Trak2, C9ORF9, Snw1, Nlrp2, Nudt4, Txn2, Csn2, Pak4, Ppil1, Myorg, Helt, Pmepa1, Alkbh7, Serinc2, Aurkb, Abcd2, Psmc3ip, Snx25, Wdhd1, Sox8,
Zswim5

Down-regulated or lower (300):
Abcg2, Abhd5, Acyp2, Adamts6, Adgrg2, Agfg2, Agrn, Aldh16a1, Aldh18a1, Aldoc, Ampd2, Amy2b, Ankfn1, Ankrd16, Hap1, Apobec4, Apoc2, Aqp4, Arhgap22, Arhgap24, Arhgap36, Ascc2, Bnc1, Atad2b, Atp11c,
Atp1b4, Atp2c2, Bambi, Bbox1, Bcat2, Bcl7c, Bmp2, Bphl, Btla, C11ORF53, C12ORF56, C14ORF180, C14ORF37, C16ORF92, C20ORF96, C9ORF64, Cachd1, Cacng5, Calb2, Camk2d, Capza3, Card9, Carns1, Ca3, Cbln4,
Ccdc78, Ccdc83, Ccdc85a, Cd83, Cd8b1, Cda, Ceacam20, Cela1, Cep350, Cep68, Chrna7, Cln3, Cntd1, Col15a1, Col9a1, Colec12, Cox6b2, Crb1, Crtap, Csk, Cul7, Cxcl16, Cpn1, Dbi, Dgka,
Dhcr7, Dhrs7, Dhx34, Dlk1, Dmc1, Dnajb4, Dpy19l4, Dqx1, Dsc2, Dtna, Ece2, Ecel1, Ehd4, Eif6, Enox2, Entpd2, Epha8, Ephx1, Epx, Exosc3, Fah, Fbxl4, Fbxo10, Fcgrt, Fgl2,
Fhad1, Fhl1, Fign, Gabrg1, Gabrq, Gal, Galnt1, Gdpd2, Gfus, Gimap4, Gimap8, Gja8, Glra3, Gmps, Gpc3, Gpld1, Gpr153, Gpr171, Gpr45, Gpr82, Gpx5, Greb1, Grin3b, Gtf2h2, Gtf2ird1,
Ngb, Haus8, Hdac8, Heg1, Hif3a, Hmox1, Homer3, Hormad1, Hpcal1, Hspa13, Htr1b, Id4, Idh2, Ift52, Igfbp2, Ikzf1, Il17rb, Ints3, Isyna1, Itga10, Itih3, Itih5, Katna1, Kcnh6, Kcnk13,
Kif12, Kifc1, Lama1, Ldhd, Lgals8, LGALS9B, Lhfpl3, Lig1, Lilrb4a, Lonrf3, Lrch1, Lrrc43, Lrrc8a, Lrrn4cl, Lyz1, Mab21l1, Mab21l2, Magel2, Marveld2, Matn1, Mcf2, Megf11, Metap1d, Mgarp, Mip,
Mmp9, Mpnd, Mrgpre, Mrps12, Mrps5, MS4A6A, Msn, N4bp2, Necab2, Nit2, Nmur1, Nsun5, Oas1b, Ormdl1, Osgin1, P4ha2, Pak2, Panx3, Pag1, Parva, Patz1, Pbx3, Pcdha7, Pcolce2, Pctp,
Pear1, Peg10, Phactr2, Phkb, Phospho2, Pik3ap1, Pkd2l1, Plbd1, Ppcs, Prelp, Prkca, Ptcra, Rad9b, Rassf7, Rbms3, Rec8, Ret, Rftn1, Rgs10, Rnase6, Rnf151, Rnf222, Rnpc3, Ropn1l, Rps12,
Rps13, Rrm1, Rxfp3, Samd14, Samhd1, Scpep1, Scrib, Sdc2, Septin14, Serpinh1, Sfrp2, Spp1, Slc13a1, Slc16a4, Slc29a1, Slc39a9, Slc41a3, Slc4a4, Slc6a11, Slc6a13, Sncaip, Snx20, Snx5, Spag1, Sparc,
Spry1, Srbd1, Stat5b, Steap1, Syt9, Tap1, TAS2R4, Tasp1, Tbc1d4, Tbck, Tbrg4, Polk, Tex12, Tfb1m, Timp3, Tmc4, Tmem101, Tmem120b, Tmem140, Tmem176a, Tmem207, Tmie, Tmx1, Tnfsf13b, Tnk1,
Tpp1, Trabd, Trim24, Trpc7, Ttc12, Ttc29, Tubgcp4, Ufsp1, UGT1A3, Upk1b, Vat1, Vit, Vpreb3, Vwa1, Vwa3a, Vwf, Wdr6, Zbbx, Zdhhc20, Zfand5, Zfhx3, Zfp202, Zfp521, Zfp654, Zfp786

Gene list: Retrosplenial area, ventral part, layer 6a
